Organism: Homo sapiens
Source: DisGeNET, all sources
Class: Finding

Score 0.1 to 0.3 (14):
GATA1, PEX1, PEX6, PEX10, PEX12, PEX13, PEX14, PEX19, PEX2, PEX5, PEX3, PEX11B, PEX16, PEX26

Disease: Brushfield spots
UMLS: C1303007
